14749762-Table2
Homo sapiens, Harmonizome dataset GeneSigDB Published Gene Signatures

Study: PMID:14749762
Link: http://genesigdb.org/genesigdb/signaturedetail.jsp?signatureId=14749762-Table2
Set type: PubMedID
Association: gene-PubMedID associations by PubMedID of publication reporting gene signature
Measurement: association by data aggregation

Genes (53):
- ACVRL1 (activin A receptor like type 1)
- ADAM9 (ADAM metallopeptidase domain 9)
- AKR1C4 (aldo-keto reductase family 1 member C4)
- AMD1 (adenosylmethionine decarboxylase 1)
- AMPD3 (adenosine monophosphate deaminase 3)
- ANP32B (acidic nuclear phosphoprotein 32 family member B)
- BRAF (B-Raf proto-oncogene, serine/threonine kinase)
- CCND1 (cyclin D1)
- CCND3 (cyclin D3)
- CD59 (CD59 molecule (CD59 blood group))
- CDKN1B (cyclin dependent kinase inhibitor 1B)
- CDKN2A (cyclin dependent kinase inhibitor 2A)
- CLPS (colipase)
- COL6A1 (collagen type VI alpha 1 chain)
- CSF3R (colony stimulating factor 3 receptor)
- CTPS1 (CTP synthase 1)
- CTSB (cathepsin B)
- CTSD (cathepsin D)
- CTSL (cathepsin L)
- DUSP1 (dual specificity phosphatase 1)
- EGR1 (early growth response 1)
- EGR2 (early growth response 2)
- FGFR1 (fibroblast growth factor receptor 1)
- FN1 (fibronectin 1)
- FOS (Fos proto-oncogene, AP-1 transcription factor subunit)
- HBA1 (hemoglobin subunit alpha 1)
- HLA-DRA (major histocompatibility complex, class II, DR alpha)
- HP (haptoglobin)
- JUN (Jun proto-oncogene, AP-1 transcription factor subunit)
- KLF1 (KLF transcription factor 1)
- LAMC1 (laminin subunit gamma 1)
- MAX (MYC associated transcriptional regulator X)
- MCL1 (MCL1 apoptosis regulator, BCL2 family member)
- MYC (MYC proto-oncogene, bHLH transcription factor)
- PCNA (proliferating cell nuclear antigen)
- PKLR (pyruvate kinase L/R)
- PLAU (plasminogen activator, urokinase)
- PPP2R5D (protein phosphatase 2 regulatory subunit B'delta)
- RARA (retinoic acid receptor alpha)
- RFC2 (replication factor C subunit 2)
- RPS4X (ribosomal protein S4 X-linked)
- SAT1 (spermidine/spermine N1-acetyltransferase 1)
- SELE (selectin E)
- SOX2 (SRY-box transcription factor 2)
- SPARC (secreted protein acidic and cysteine rich)
- STMN1 (stathmin 1)
- TF (transferrin)
- TGFBI (transforming growth factor beta induced)
- THBS2 (thrombospondin 2)
- TIMP1 (TIMP metallopeptidase inhibitor 1)
- TK1 (thymidine kinase 1)
- UCHL3 (ubiquitin C-terminal hydrolase L3)
- ZFP36L1 (ZFP36 like 1 zinc finger CCCH-type)
